Organism: Homo sapiens
Source: miEAA, GO Annotations indirect mature

microRNAs (72):
- hsa-miR-4520-3p
- hsa-miR-130b-3p
- hsa-miR-3135b
- hsa-miR-1972
- hsa-miR-5010-3p
- hsa-miR-4474-5p
- hsa-miR-3934-5p
- hsa-miR-1976
- hsa-miR-373-5p
- hsa-miR-4778-3p
- hsa-miR-1264
- hsa-miR-330-3p
- hsa-miR-130a-3p
- hsa-miR-6890-3p
- hsa-miR-4638-3p
- hsa-miR-6875-3p
- hsa-miR-548as-3p
- hsa-miR-4659b-3p
- hsa-miR-3652
- hsa-miR-4772-3p
- hsa-miR-3666
- hsa-miR-501-5p
- hsa-miR-6835-3p
- hsa-miR-24-2-5p
- hsa-miR-3194-5p
- hsa-miR-2113
- hsa-miR-145-3p
- hsa-miR-454-3p
- hsa-miR-616-5p
- hsa-miR-8063
- hsa-miR-8086
- hsa-miR-548aa
- hsa-miR-548at-3p
- hsa-miR-4430
- hsa-miR-301b-3p
- hsa-miR-3654
- hsa-miR-4295
- hsa-miR-500a-5p
- hsa-miR-6736-3p
- hsa-miR-551b-5p
- hsa-miR-301a-3p
- hsa-miR-4661-3p
- hsa-miR-1304-3p
- hsa-miR-5197-5p
- hsa-miR-519d-5p
- hsa-miR-3675-3p
- hsa-miR-371a-5p
- hsa-miR-605-5p
- hsa-miR-4755-3p
- hsa-miR-125a-3p
- hsa-miR-548t-3p
- hsa-miR-4659a-3p
- hsa-miR-548ap-3p
- hsa-miR-488-5p
- hsa-miR-564
- hsa-miR-4695-3p
- hsa-miR-6747-3p
- hsa-miR-24-1-5p
- hsa-miR-129-5p
- hsa-miR-4722-3p
- hsa-miR-1911-5p
- hsa-miR-4775
- hsa-miR-504-3p
- hsa-miR-372-5p
- hsa-miR-764
- hsa-miR-122-5p
- hsa-miR-6787-3p
- hsa-miR-548ay-3p
- hsa-miR-6727-3p
- hsa-miR-106a-3p
- hsa-miR-371b-5p
- hsa-miR-183-5p

microRNA set: sterol sensor activity (GO:0032935)
